Organism: Rattus norvegicus
Source: miEAA, KEGG mature

microRNAs (11):
rno-miR-124-3p rno-miR-133a-5p rno-miR-141-3p rno-miR-24-3p rno-miR-290 rno-miR-29b-3p rno-miR-30c-1-3p rno-miR-30e-5p rno-miR-350 rno-miR-384-5p rno-miR-542-3p

microRNA set: Platelet activation
